Organism: Homo sapiens
Source: Harmonizome dataset TISSUES Text-mining Tissue Protein Expression Evidence Scores
Set type: tissue
Association: protein-tissue associations from automated text-mining of biomedical literature
Measurement: association by text-mining

Genes (16):
ERH ATRN CPE PCSK1 SERPINF2 FURIN SERPINB8 PAM NPS CPA6 CPB1 PAX7 GNRH1 ITGA2 TG GAST

Gene list: atrial gland
The atrial gland is an exocrine organ that secretes into the oviduct of Aplysia californica and expresses three homologous genes belonging to the egg-laying hormone gene family. (BRENDA Tissue and Enzyme Source Ontology, BTO_0001198)
